Gene set: ptk7
Species: Homo sapiens
Database: Harmonizome dataset GeneRIF Biological Term Annotations
Description: protein tyrosine kinase 7 (inactive). This gene encodes a member of the receptor protein tyrosine kinase family of proteins that transduce extracellular signals across the cell membrane. The encoded protein lacks detectable catalytic tyrosine kinase activity, is involved in the Wnt signaling pathway and plays a role in multiple cellular processes including polarity and adhesion. Alternatively spliced transcript variants encoding multiple isoforms have been observed for this gene. [provided by RefSeq, Jul 2012] (NCBI Entrez Gene Database, 5754)
Set type: biological term
Association: gene-biological term associations from literature-supported statements describing functions of genes
Measurement: association by literature curation

Genes (5):
ADAM17, AKT1, MAPK1, MMP14, PTK7
